Relations of Homo sapiens DOCK11 in curated interaction databases, through Pathway Commons

DOCK11 interacts with ACSL3 (IntAct/BioGRID) [PMID 30021884]; AHNAK (IntAct/BioGRID) [PMID 30021884]; ARHGAP22 (IntAct/BioGRID) [PMID 28514442, 33961781]; ARHGAP5 (BioGRID) [PMID 32203420]; C10orf88 (IntAct/BioGRID) [PMID 28514442, 33961781]; CALM1 (BioGRID) [PMID 15840729]; CALM2 (BioGRID) [PMID 15840729]; CALM3 (BioGRID) [PMID 15840729]; CCNF (BioGRID) [PMID 36114006]; CDC42 (BioGRID) [PMID 31871319]; CEP192 (IntAct) [PMID 35709258]; CYGB (IntAct) [PMID 28536627]; DENR (IntAct/BioGRID) [PMID 28514442, 33961781]; DOCK9 (IntAct/BioGRID) [PMID 32203420, 35271311]; DUSP3 (BioGRID) [PMID 27432908]; GCHFR (IntAct/BioGRID) [PMID 28514442, 33961781]; GORASP1 (IntAct/BioGRID) [PMID 28514442, 33961781]; HTT (IntAct) [PMID 17500595]; KRAS (BioGRID) [PMID 34079125]; MOB3B (BioGRID) [PMID 37536630]; MOB3C (BioGRID) [PMID 37536630]; NHLRC2 (BioGRID) [PMID 30397336]; PLEKHA4 (BioGRID) [PMID 31091453]; RAC1 (BioGRID) [PMID 31871319]; RAC2 (BioGRID) [PMID 31871319].
DOCK11 interacts with RAC3 (BioGRID) [PMID 31871319]; RCC2 (BioGRID) [PMID 25074804]; REST (BioGRID) [PMID 27976729]; RHOB (BioGRID) [PMID 34079125]; RHOF (BioGRID) [PMID 31871319]; RHOJ (BioGRID) [PMID 31871319]; RHOQ (BioGRID) [PMID 31871319]; RNF123 (BioGRID) [PMID 29676528]; SFN (IntAct/BioGRID) [PMID 36931259]; SIRT6 (BioGRID) [PMID 34244565]; STAU1 (BioGRID) [PMID 36232890]; TIPARP (BioGRID) [PMID 35439318]; UQCRH (IntAct/BioGRID) [PMID 28514442, 33961781]; VIRMA (BioGRID) [PMID 29507755]; YWHAB (IntAct/BioGRID) [PMID 24255178, 28514442, 33961781, 35271311, 36931259]; YWHAE (BioGRID) [PMID 35271311]; YWHAG (IntAct/BioGRID) [PMID 28514442, 33961781, 35271311, 36931259]; YWHAH (IntAct/BioGRID) [PMID 28514442, 33961781, 35271311, 36931259]; YWHAQ (IntAct/BioGRID) [PMID 28514442, 33961781, 35271311, 36931259]; YWHAZ (IntAct/BioGRID) [PMID 28514442, 33961781, 35271311, 36931259].